abnormal cornea physiology
Mus musculus, Mouse Genome Informatics, Mammalian Phenotype annotations of single-gene genotypes

any functional anomaly of the transparent anterior portion of the fibrous coat of the eye that covers the iris, pupil, and anterior chamber; together with the lens, the cornea refracts light

Identifier: MP:0020860
Synonyms: abnormal cornea of camera-type eye physiology; abnormal corneal physiology; abnormal tarsal conjunctiva physiology; abnormal tunica cornea physiology
Parent terms: is a abnormal eye physiology
Child terms with annotated genes: abnormal cornea wound healing (6)

Genes whose perturbation gives this phenotype (2):
- Sirt6 (sirtuin 6): Sirt6<tm1Fwa>/Sirt6<tm1Fwa> PMID:28448551
- Zfp469 (zinc finger protein 469): Zfp469<em1Chms>/Zfp469<em1Chms> PMID:34368841

Further genes annotated to more specific terms (6):
Lum, Sdc1, Clic4, Ace2, Abcb5, Bnc1
